# GINS complex

Organism: Danio rerio
Source: Gene Ontology annotations
Aspect: cellular component
Evidence codes: IBA biological aspect of ancestor; IEA electronic annotation

A heterotetrameric protein complex that associates with replication origins, where it is required for the initiation of DNA replication, and with replication forks.

Genes annotated directly (1):
- gins4 (GINS complex subunit 4 (Sld5 homolog)): part of, IBA; IEA

Identifier: GO:0000811
Synonyms: Go, Ichi, Ni and San complex
Parent terms: is a DNA replication preinitiation complex; part of nuclear chromosome
